PMC4626744 F2
Homo sapiens, Enrichr library PFOCR Pathways 2023

Study: PMC4626744
Set type: genes read from a pathway figure of a published paper
Resource: https://pfocr.wikipathways.org/

Genes (14):
- AKR1C1 (aldo-keto reductase family 1 member C1)
- AKR1C18
- AKR1C2 (aldo-keto reductase family 1 member C2)
- AKR1C21
- AKR1C3 (aldo-keto reductase family 1 member C3)
- PGD (phosphogluconate dehydrogenase)
- PLA2G2A (phospholipase A2 group IIA)
- PLA2G4A (phospholipase A2 group IVA)
- PLA2G5 (phospholipase A2 group V)
- PTGES (prostaglandin E synthase)
- PTGES2 (prostaglandin E synthase 2)
- PTGES3 (prostaglandin E synthase 3)
- PTGS1 (prostaglandin-endoperoxide synthase 1)
- PTGS2 (prostaglandin-endoperoxide synthase 2)
